# embryonic

Organism: Homo sapiens
Source: Harmonizome dataset GeneRIF Biological Term Annotations
Set type: biological term
Association: gene-biological term associations from literature-supported statements describing functions of genes
Measurement: association by literature curation

Genes (616):
NRP1 HDAC1 KCNC4 MIR126 MLLT11 SOX17 RAD9A CD59 MPL CCDC47 GREM2 IGF1R ZEB1 CAV3 RHOA DDX4 REXO1 CDCA8 CHUK GATA4 PLD1 AKAP8 MAML2 PDE6B ENPP2
SLAIN1 ARL5A CD55 ADAM33 HOXA9 PTN BAG3 LEFTY2 SMAD4 DUX4L1 ESRG PTPN11 A1CF SCX EDNRB RHEB LAMA1 HCN4 RALBP1 LCMT1 MDM2 RERE KLRG1 VEGFA DHH
DAZL FGF2 GLRX2 TP53 SPTBN1 MIR23A MAPT SCN3A FGF7 OTX2 RXFP2 HIF1A FUT4 HIPK1 CACNA1A AURKC ZIC1 REST CITED1 NUMB MRTFA CXCL1 MIR449A TSHR TH
ABCG2 NPHP3 ICAM1 FGF9 ERBB3 MAPK7 CCNB3 NEUROG2 AQP2 MECP2 SLC3A2 WNT1 MIR27B CYP2E1 FANCL GPC3 RIPOR2 DLX3 EWSR1 ZFX LAMC1 EVX1 MYOCD H2AZ1 DNMT3A
TRIM71 FREM1 ZSCAN31 TBX2 LPAR1 MIR520H GNL3 INSL3 CDKN2A SMYD2 WNT5A PDGFRB CAT NEBL WLS SMARCD3 TBX3 H3-4 MMP3 OGG1 HOXA10 KLF2 NOTCH1 SLC26A4 DYRK1B
PRKCA LEFTY1 NLRP7 MESD SUZ12 CTNNB1 ADHFE1 ARL2 MYH3 SLC2A2 IGF1 ISL1 CDC42 ITGAM KCNA5 E2F4 CGA HBZ RUNX1 NRAS SCYL2 SRD5A1 NHERF1 PRMT3 PTGS2
MIR99B BCL2L2 CRTC1 FOXN3 IFNG MIR34A TGM2 BDKRB2 TNFRSF8 HJV MIR203A RAPGEF2 RET GDF3 KMT2A FEZF2 PAX3 SIPA1 KCNC1 AFF1 ACE TNFRSF10A ADRB2 STK11 MMP26
EID1 NTF3 SOX7 FLNA HCN2 POLR3G ITGA7 ZFP42 SLC11A2 DYRK1A PCID2 MIR27A MTOR POU5F1 GPM6A CDH1 XRCC4 HLA-G IL10 FGF4 KDM5A NOTCH3 SENP1 HDAC6 BRD7
ESR2 LRP2 SCN5A SLC26A5 WWP2 PIEZO2 TIMP3 DNMT3B DICER1 IHH CXCR4 OLFML3 ITGA5 RUVBL2 KIT MIR20B ILK APEX1 NEWENTRY CDKN1B HNRNPL PTCH1 NEUROG3 ITGB2 BCOR
SNCA BIRC5 NSDHL FEZ1 FGFR3 MIR24-2 DISC1 MELK SLC22A7 HCN1 CDH5 HSP90AA1 MIR145 NEK8 MIXL1 PAX5 FOXH1 EZR SCN1A LEP TPBG EPCAM VTN CA12 FHL2
ERBB2 COL12A1 TERT CD24 MIR125A PDK3 NF2 HAS2 LAMB1 MRPL37 MTF1 RAC1 BCL2 P2RX3 TMEM86B ACAD9 CHRNA7 LMO4 ZEB2 CUBN NHEJ1 BMP6 KDR BEX2 RPSA
NF1 RTN4 SPIB NR3C2 LTF CACNA1B LINC-ROR APLNR SWAP70 WNT3A RXRA CYP11A1 PHF1 MTR BCR IGF2 LMX1A GRM3 ITGB1 NPAT CXCL12 RTN4R TLR9 TET1 KRT8
NOTCH4 CXCL8 ELF3 EIF1AX CD248 SNX21 FMR1 NFKB1 ZNF382 FXR1 TCF21 C9orf72 CXXC1 BMP2 KCNE1 DEPTOR PAX6 MID1 VENTX JARID2 RPL39L INHBA TGFB2 SIRT1 HTT
HOXD11 CHURC1 YES1 NFE2L2 VHL MYH11 INHBB LIN28A MAPK14 MIR122 EZH2 DLK1 LEPR HMGA2 SALL1 MIR181A2 PDGFRA TLX2 ERBB4 CBFB RTN4RL2 MYC MIR373 NRG1 SPP1
KLF4 MECOM BUB1 KCNA1 MTRR ARG1 GFER SOX2 ACKR3 DACT1 KRT19 CCNA1 MAPK8 HBE1 ROR1 MIR302A CDKN1A FLT1 LIF E2F1 NFE2L1 BMP4 SLIT1 FLT3 SLC2A1
CCN2 EED EGFR LRRC4C GJA1 GTF2I IL1B PHF19 ALK P2RX2 UCHL1 PTGDS BDNF MAPK1 ANPEP RGS6 SMN1 ASZ1 ONECUT1 IGF2BP2 APBB2 MIR181B1 GRIN3A MSX2 PODXL
HOXD12 TRPC1 PRNP PRMT5 MASP1 ZAR1 CHEK1 HTR2A TNFRSF10B SNAI2 APLN KCNQ1 F11R DCX LTBP2 SALL4 KLF1 GIMAP5 GLI1 MIR181A1 PDK1 AGO2 APP CDH2 SKIL
HOXA11 KRAS R3HCC1 ATAD3A BRCA1 LIFR TRIM8 ATRX SOX9 CCNK ARRB2 MYBBP1A WNT11 FLII CA9 THOP1 MICU1 PEG10 SENP2 TP73 HIPK2 FURIN MIR124-1 MIR150 WT1
FGFR1 ETS1 HOXA13 KAT2B GRM5 SIX3 MAGEA1 GATA6 KCNK2 KIAA0319 KRT18 STAT3 PSMD11 HHEX NANOGP8 MDK MYB HNF1B SMAD2 PRL MTHFR ITGAX TBXT NOXO1 HPSE
EPAS1 CASQ2 ATAD3B CCND1 SERPINH1 HOXB4 FGF10 TGFB1 ERAS TPP1 PTPA INVS AKT1 AXL PARP1 MAN2A1 TYMS BRCA2 H2AX MIR200C MIR125B2 NUP98 F2R CTCF FABP4
PLAGL1 PPP1R9A MIR302B PTHLH RREB1 CCND2 TAL1 APC MAPK3 TRPC4 PAX2 SMAD7 CDK4 SLC31A1 UTF1 GNAS NODAL AMN HHAT NEURL1B SMAD3 CD46 HMOX1 KDM1A FRMD7
ERCC6 DROSHA LSM10 JAK2 TUBB PTEN ADRB1 NEDD4 GATA2 PTGER2 CARM1 KCNH2 MIR519C NFIL3 KCNN4 H19 HSP90AB1 TARDBP NANOG CFTR TLR2 CD1D NTN1 TP63 APOA1
SIX1 SMAD1 RBFOX2 UCA1 CCL2 ADORA2B GHRL CEACAM5 FGFR2 NES RFC3 DENND2B SH3GL3 RTN4RL1 FTH1 MIR148A CD34 WBP2NL SH3PXD2B HBG1 RAF1 CBX5 CXCR2 DIXDC1 PDX1
TEK LIN28B COL14A1 CRIPTO SHH HRAS RNASE4 SRY HSPB1 MIR9-1 KCNC2 PLK1 ROCK1 BAX LAMA5 ARHGEF7 GRHL2 XIAP TFAP2A GABRB1 MIR137 KMT2D UGDH FOXO1 AGTR1
CD209 SART3 PTPRZ1 PPARG GHSR GSC ST3GAL2 ETS2 F5 RB1CC1 SLIT3 RBAK HNRNPUL1 BCL2L1 DISP1 A2M
